PD168813
Homo sapiens, Probes & Drugs

Targets (5):
- FGFR2 (fibroblast growth factor receptor 2): biochemical pActivity 9.1
- FGFR4 (fibroblast growth factor receptor 4): covalent; biochemical pActivity 8.28
- KDR (kinase insert domain receptor): biochemical pActivity 6.95
- FGFR1 (fibroblast growth factor receptor 1): covalent
- FGFR3 (fibroblast growth factor receptor 3): biochemical pActivity 8.03
